AP3D1 (Homo sapiens): relations recorded in curated interaction databases

AP3D1 interacts with ACE2 (BioGRID) [PMID 36057605]; AGAP1 (HPRD) [PMID 12967569]; AGO3 (IntAct/BioGRID) [PMID 26186194, 28514442, 33961781]; AGR2 (BioGRID) [PMID 30575818]; AP1G1 (HPRD) [PMID 11331585]; AP2A1 (HPRD) [PMID 11331585]; AP3B1 (BioGRID) [PMID 15469849, 22863883, 22939629, 26344197, 35831314]; AP3B2 (BioGRID) [PMID 23144738]; AP3M1 (IntAct/BioGRID/HPRD) [PMID 9482728, 22863883, 23144738, 26344197, 28514442, 33961781 and 1 more]; AP3M2 (IntAct/BioGRID) [PMID 28514442, 33961781, 35831314]; AP3S1 (BIND/IntAct/BioGRID/HPRD) [PMID 12967569, 15469849, 22863883, 23144738, 26344197, 28514442 and 2 more]; AP3S2 (BIND/BioGRID/HPRD) [PMID 9182526, 12967569, 15469849]; ARF1 (BioGRID/HPRD) [PMID 11926829, 35844135]; ARF3 (BioGRID) [PMID 35844135]; ARF4 (BioGRID) [PMID 35844135]; ARF5 (BioGRID) [PMID 35844135]; ARF6 (BioGRID/HPRD) [PMID 11926829, 35844135]; ARRB1 (IntAct/BioGRID) [PMID 17620599]; ARRB2 (IntAct/BioGRID) [PMID 17620599]; ATG9A (BioGRID) [PMID 34369648]; AURKB (IntAct/BioGRID) [PMID 32707033]; BAP1 (BioGRID) [PMID 35446349]; BLOC1S6 (BioGRID) [PMID 35831314]; BMX (IntAct/BioGRID) [PMID 31980649]; BRD7 (BioGRID) [PMID 30940648].
AP3D1 interacts with BTBD8 (BioGRID) [PMID 29262337]; CACYBP (IntAct) [PMID 25036637]; CALY (IntAct) [PMID 16595675]; CAMKV (IntAct/BioGRID) [PMID 32707033]; CCN2 (HPRD) [PMID 16457822]; CCNF (BioGRID) [PMID 36114006]; CD74 (IntAct/BioGRID) [PMID 30833792]; CDC42 (BioGRID) [PMID 31478661]; CDC73 (BioGRID) [PMID 26344197]; CDK11B (BioGRID) [PMID 22939629]; CENPJ (IntAct/BioGRID) [PMID 26638075]; CEP19 (IntAct/BioGRID) [PMID 26638075]; CFTR (IntAct) [PMID 36012204]; CHD8 (BioGRID) [PMID 35831314]; CLTA (BioGRID) [PMID 34079125]; CLTB (BioGRID) [PMID 21411634]; CLTC (BioGRID) [PMID 21411634]; COMMD2 (BioGRID) [PMID 35271311]; COPG1 (BioGRID) [PMID 26344197]; CTNNB1 (IntAct) [PMID 20195357]; DAP3 (IntAct/BioGRID) [PMID 26496610]; DDRGK1 (BioGRID) [PMID 32807901]; DLST (IntAct/BioGRID) [PMID 29128334]; DNAJC5 (BioGRID) [PMID 33957083, 33961781]; DTNBP1 (IntAct/BioGRID) [PMID 26186194, 28514442, 33961781].
AP3D1 interacts with DUX4 (IntAct/BioGRID) [PMID 26816005]; EFTUD2 (BioGRID) [PMID 28515276]; EGFR (BioGRID) [PMID 24797263]; EGLN3 (BioGRID) [PMID 26972000]; EPB41L3 (IntAct/BioGRID) [PMID 24366813, 33961781]; F2R (BioGRID) [PMID 22833563]; FBXW7 (BioGRID) [PMID 25720964, 33658012]; FLT1 (IntAct/BioGRID) [PMID 35384245]; FLT3 (IntAct/BioGRID) [PMID 35384245]; FMR1 (IntAct) [PMID 31413325]; FRMD6 (IntAct) [PMID 28514442]; FTL (BioGRID) [PMID 33961781]; GRK5 (BioGRID) [PMID 22952844]; GSK3A (IntAct/BioGRID) [PMID 30824926]; HERC2 (BioGRID) [PMID 29511261]; HSP90AA1 (IntAct) [PMID 25036637]; HSPA12B (BioGRID) [PMID 33957083]; HSPA8 (IntAct/BioGRID) [PMID 29568061]; HTATSF1 (BioGRID) [PMID 22939629, 35831314]; ITFG1 (BioGRID) [PMID 25437307]; JAK3 (IntAct/BioGRID) [PMID 32707033]; KLC2 (IntAct/BioGRID) [PMID 26496610]; LAMP1 (IntAct/BioGRID/HPRD) [PMID 9482728, 29568061]; LAMTOR1 (BioGRID) [PMID 34079125]; LCK (BioGRID) [PMID 34079125].
AP3D1 interacts with LRRC31 (BioGRID) [PMID 33005030]; LRRK2 (IntAct) [PMID 31046837]; MAPK6 (IntAct/BioGRID) [PMID 26972000]; MAPT (IntAct) [PMID 35063084]; MKRN2 (BioGRID) [PMID 32460013]; MYC (IntAct/BioGRID) [PMID 17353931, 29467282]; MYLK4 (IntAct/BioGRID) [PMID 32707033]; NAA40 (BioGRID) [PMID 33916271]; NEK7 (IntAct/BioGRID) [PMID 32707033]; NIN (IntAct/BioGRID) [PMID 26638075]; NR2C2 (BioGRID) [PMID 30463901]; NTRK1 (BioGRID) [PMID 25921289]; NUAK1 (IntAct/BioGRID) [PMID 32707033]; NUAK2 (IntAct/BioGRID) [PMID 32707033]; OPTN (BioGRID) [PMID 33545068]; PACS1 (HPRD) [PMID 11331585]; PARP1 (BioGRID) [PMID 35013556]; PCNA (IntAct) [PMID 26030842]; PEG10 (BioGRID) [PMID 34467244]; PHLPP1 (BioGRID) [PMID 33397691]; PLCD3 (BioGRID) [PMID 33961781]; PLEKHA4 (BioGRID) [PMID 31091453]; POU5F1 (BioGRID) [PMID 26687479]; PRKN (BioGRID) [PMID 35256949, 35509820]; PSMD2 (IntAct) [PMID 25036637].
AP3D1 interacts with RAB4A (BioGRID) [PMID 34079125]; RAF1 (BioGRID) [PMID 36244648]; RBM25 (BioGRID) [PMID 26344197]; RBM39 (BioGRID) [PMID 28302793]; RNF13 (IntAct/BioGRID) [PMID 26186194, 28514442, 33961781, 34831286]; RNF4 (BioGRID) [PMID 29180619]; RNF43 (BioGRID) [PMID 34702444]; ROS1 (IntAct/BioGRID) [PMID 35384245]; RUFY1 (BioGRID) [PMID 23144738]; RYBP (IntAct/BioGRID) [PMID 34316702]; SIDT2 (BioGRID) [PMID 33961781]; SIK3 (IntAct/BioGRID) [PMID 32707033]; SLC15A3 (IntAct/BioGRID) [PMID 30833792]; SLC30A3 (HPRD) [PMID 14657250]; SOD1 (IntAct/BioGRID) [PMID 29128334]; SQSTM1 (BioGRID) [PMID 33545068]; ST3GAL6 (HPRD) [PMID 10559961]; STAU1 (BioGRID) [PMID 23125841]; STIP1 (BioGRID) [PMID 33239621]; STX6 (BioGRID) [PMID 34079125]; TCIRG1 (BioGRID) [PMID 33961781]; TGOLN2 (IntAct/BioGRID) [PMID 29568061]; TIPARP (BioGRID) [PMID 35439318]; TMEM63A (IntAct/BioGRID) [PMID 28514442, 33961781]; TOP3B (BioGRID) [PMID 35748872].
AP3D1 interacts with TP53 (BioGRID) [PMID 32807901]; TPCN2 (IntAct/BioGRID) [PMID 28514442, 33961781]; TRIM28 (BioGRID) [PMID 29955894]; TRIM67 (BioGRID) [PMID 36215168]; TSPAN10 (BioGRID) [PMID 33961781]; UBR5 (BioGRID) [PMID 31365120]; UFL1 (BioGRID) [PMID 32807901]; USP1 (BioGRID) [PMID 36352191]; USP53 (BioGRID) [PMID 35654790]; VAMP7 (IntAct/BioGRID/HPRD) [PMID 12853575, 18775314]; VCP (BioGRID) [PMID 29540532]; VIRMA (BioGRID) [PMID 29395067, 29507755]; VPS33A (BioGRID) [PMID 21411634]; VPS33B (BioGRID) [PMID 21411634]; VPS39 (BioGRID) [PMID 21411634]; VPS41 (BioGRID) [PMID 21411634]; WDR55 (BioGRID) [PMID 33961781]; XPO1 (BioGRID) [PMID 26673895]; ZCCHC10 (BioGRID) [PMID 33961781]; ZDHHC5 (IntAct) [PMID 31402609]; ZNF460 (BioGRID) [PMID 33961781]; ZRANB1 (BioGRID) [PMID 35944360].
AP3D1 is in a complex with AP2A1 (CORUM) [PMID 24217640]; AP3B1 (IntAct/CORUM) [PMID 9151686, 10611976, 14681455, 16837549, 19497727, 23247405]; AP3B2 (IntAct/CORUM) [PMID 9151686, 10611976, 14681455, 15537701, 16837549, 19497727 and 1 more]; AP3M1 (IntAct/CORUM) [PMID 9151686, 10611976, 14681455, 16837549, 19497727, 23247405]; AP3M2 (IntAct/CORUM) [PMID 9151686, 10611976, 14681455, 15537701, 16837549, 19497727 and 1 more]; AP3S1 (IntAct/CORUM) [PMID 9151686, 10611976, 14681455, 15469849, 15537701, 16837549 and 2 more]; AP3S2 (IntAct/CORUM) [PMID 9151686, 10611976, 14681455, 15469849, 15537701, 16837549 and 2 more]; BLOC1S1 (CORUM) [PMID 16837549]; BLOC1S2 (CORUM) [PMID 16837549]; BLOC1S3 (CORUM) [PMID 16837549]; BLOC1S4 (CORUM) [PMID 16837549]; BLOC1S5 (CORUM) [PMID 16837549]; BLOC1S6 (CORUM) [PMID 16837549]; CACNG2 (CORUM) [PMID 24217640]; DTNBP1 (CORUM) [PMID 16837549]; SNAPIN (CORUM) [PMID 16837549].